Organism: Macaca mulatta
Source: Gene Ontology annotations
Aspect: cellular component
Evidence codes: IBA biological aspect of ancestor; IEA electronic annotation

Genes annotated directly (1):
- COL2A1: part of, IBA; IEA

GO term: collagen type II trimer
A collagen homotrimer of alpha1(II) chains; type II collagen triple helices associate to form fibrils.
Identifier: GO:0005585
Parent terms: is a fibrillar collagen trimer
